Set: HP_EASY_FATIGABILITY
Species: Homo sapiens
Database: MSigDB 2026.2.Hs, Human Phenotype Ontology
Description: Easy fatigability. Increased susceptibility to fatigue. [https://orcid.org/0000-0002-0736-9199]
Exact source: HP:0003388

Members (97):
- ACTA1 (actin alpha 1, skeletal muscle)
- AGK (acylglycerol kinase)
- AGRN (agrin)
- AIP (AHR interacting HSP90 co-chaperone)
- ALG14 (ALG14 UDP-N-acetylglucosaminyltransferase subunit)
- ALG2 (ALG2 alpha-1,3/1,6-mannosyltransferase)
- BAG3 (BAG cochaperone 3)
- CALR (calreticulin)
- CASQ1 (calsequestrin 1)
- CCN6 (cellular communication network factor 6)
- CDH23 (cadherin related 23)
- CHRNA1 (cholinergic receptor nicotinic alpha 1 subunit)
- CHRNB1 (cholinergic receptor nicotinic beta 1 subunit)
- CHRND (cholinergic receptor nicotinic delta subunit)
- CHRNE (cholinergic receptor nicotinic epsilon subunit)
- CHST11 (carbohydrate sulfotransferase 11)
- CMPK2 (cytidine/uridine monophosphate kinase 2)
- COL13A1 (collagen type XIII alpha 1 chain)
- COLQ (collagen like tail subunit of asymmetric acetylcholinesterase)
- CWF19L1 (CWF19 like cell cycle control factor 1)
- DCC (DCC netrin 1 receptor)
- DNAL4 (dynein axonemal light chain 4)
- DNM2 (dynamin 2)
- DOK7 (docking protein 7)
- DPAGT1 (dolichyl-phosphate N-acetylglucosaminephosphotransferase 1)
- FEM1B (fem-1 homolog B)
- FKBP14 (FKBP prolyl isomerase 14)
- GFPT1 (glutamine--fructose-6-phosphate transaminase 1)
- GMPPB (GDP-mannose pyrophosphorylase B)
- GTPBP3 (GTP binding protein 3, mitochondrial)
- HACD1 (3-hydroxyacyl-CoA dehydratase 1)
- HNRNPK (heterogeneous nuclear ribonucleoprotein K)
- HSPB3 (heat shock protein family B (small) member 3)
- ISCU (iron-sulfur cluster assembly enzyme)
- ITGA7 (integrin subunit alpha 7)
- JAK2 (Janus kinase 2)
- JAM2 (junctional adhesion molecule 2)
- KCNK3 (potassium two pore domain channel subfamily K member 3)
- KICS2 (KICSTOR subunit 2)
- LAMB2 (laminin subunit beta 2)
- LDHA (lactate dehydrogenase A)
- LIG3 (DNA ligase 3)
- MAP3K20 (mitogen-activated protein kinase kinase kinase 20)
- MBTPS1 (membrane bound transcription factor peptidase, site 1)
- MEN1 (menin 1)
- MGME1 (mitochondrial genome maintenance exonuclease 1)
- MICU1 (mitochondrial calcium uptake 1)
- MPL (MPL proto-oncogene, thrombopoietin receptor)
- MTMR14 (myotubularin related protein 14)
- MUSK (muscle associated receptor tyrosine kinase)
- MYL2 (myosin light chain 2)
- MYORG (myogenesis regulating glycosidase)
- MYPN (myopalladin)
- NAA60 (N-alpha-acetyltransferase 60, NatF catalytic subunit)
- NARS2 (asparaginyl-tRNA synthetase 2, mitochondrial)
- NEB (nebulin)
- NFE2L2 (NFE2 like bZIP transcription factor 2)
- NTN1 (netrin 1)
- PACSIN3 (protein kinase C and casein kinase substrate in neurons 3)
- PDGFB (platelet derived growth factor subunit B)
- PDGFRB (platelet derived growth factor receptor beta)
- PFKM (phosphofructokinase, muscle)
- PNPLA2 (patatin like domain 2, triacylglycerol lipase)
- POLG (DNA polymerase gamma, catalytic subunit)
- POLG2 (DNA polymerase gamma 2, accessory subunit)
- POMT1 (protein O-mannosyltransferase 1)
- PPP2R5C (protein phosphatase 2 regulatory subunit B'gamma)
- PRKAR1A (protein kinase cAMP-dependent type I regulatory subunit alpha)
- PYROXD1 (pyridine nucleotide-disulphide oxidoreductase domain 1)
- RAD51 (RAD51 recombinase)
- RAPSN (receptor associated protein of the synapse)
- RRM2B (ribonucleotide reductase regulatory TP53 inducible subunit M2B)
- RRP12 (ribosomal RNA processing 12 homolog)
- RYR1 (ryanodine receptor 1)
- SCN4A (sodium voltage-gated channel alpha subunit 4)
- SDHA (succinate dehydrogenase complex flavoprotein subunit A)
- SDHAF1 (succinate dehydrogenase complex assembly factor 1)
- SDHB (succinate dehydrogenase complex iron sulfur subunit B)
- SDHD (succinate dehydrogenase complex subunit D)
- SELENON (selenoprotein N)
- SLC18A3 (solute carrier family 18 member A3)
- SLC20A2 (solute carrier family 20 member 2)
- SLC25A1 (solute carrier family 25 member 1)
- SLC25A4 (solute carrier family 25 member 4)
- SLC25A42 (solute carrier family 25 member 42)
- STIM1 (stromal interaction molecule 1)
- SURF1 (SURF1 cytochrome c oxidase assembly factor)
- SYT2 (synaptotagmin 2)
- TDP2 (tyrosyl-DNA phosphodiesterase 2)
- TET2 (tet methylcytosine dioxygenase 2)
- TGFB1 (transforming growth factor beta 1)
- TMEM126B (transmembrane protein 126B)
- TPM2 (tropomyosin 2)
- TPM3 (tropomyosin 3)
- TWNK (twinkle mtDNA helicase)
- TYMP (thymidine phosphorylase)
- XPR1 (xenotropic and polytropic retrovirus receptor 1)
